# neuroblast NB3-1

Organism: Drosophila melanogaster
Source: FlyBase phenotype annotations (phenotypic class, or the anatomical structure affected)

Neuroblast that delaminates at S3 in the medial column of neuroblasts and generates the RP1, RP3, RP4 and RP5 motorneurons, as well as several interneurons (Schmid et al., 1999). In the embryo, one of these cells can be found in each hemisegment from S1-A9 (Birkholz et al., 2013; Urbach et al., 2016). In the larva, it resumes proliferation in all thoracic segments (Lacin and Truman, 2016). The neurons that develop from this neuroblast after larval hatching form postembryonic lineage 4 (Lacin and Truman, 2016).

Genes whose perturbation gives this phenotype (2):
- comm (commissureless): comm<5> (cell autonomous) PMID:12202032
- SoxN (SoxNeuro): SoxN<GA1192> PMID:12183372

Identifier: FBbt:00001394
Synonyms: lineage 4 neuroblast; lineage NB3-1 neuroblast; NB 4; neuroblast 4; neuroblast NB3-1
Parent terms: is a stage 3 neuroblast; is a segmentally-repeated neuroblast
